# NADPH phosphatase activity (GO:0102757)

Organism: Homo sapiens
Source: miEAA, GO Annotations indirect mature

microRNAs (2):
hsa-let-7e-5p, hsa-miR-296-3p
